Organism: Rattus norvegicus
Source: Rat Genome Database disease ontology annotations
Evidence codes: ISO sequence orthology; ISS sequence or structural similarity

Genes annotated directly (1):
- Trps1 (transcriptional repressor GATA binding 1): ISO from CTD; ISO from OMIM; ISO from ClinVar PMID:10615131; 1 more

Disease: trichorhinophalangeal syndrome type I
A syndrome that is characterized by short stature, sparse hair, a bulbous nasal tip and cone-shaped epiphyses (the growing ends of bones), as well as severe generalized shortening of all finger and toe bones (brachydactyly).
Identifier: DOID:14743
Synonyms: Giedion syndrome; Sugio-Kajii syndrome; trichorhinophalangeal (TRP) syndrome 1; trichorhinophalangeal dysplasia 1; trichorhinophalangeal dysplasia type I; trichorhinophalangeal syndrome type 1
Parent terms: is a autosomal dominant disease; is a hair disease; is a Trichorhinophalangeal Syndrome
